Organism: Homo sapiens
Source: Rat Genome Database disease ontology annotations
Evidence codes: IAGP association of genotype and phenotype

Genes annotated directly (1):
- NEK1 (NIMA related kinase 1): IAGP from ClinVar; IAGP from OMIM; IAGP from ClinVar PMID:21211617; 3 more

Disease: amyotrophic lateral sclerosis type 24
An amyotrophic lateral sclerosis that is characterized by adult-onset loss of motor neurons and that has material basis in heterozygous mutation in the NEK1 gene on chromosome 4q33.
Identifier: DOID:0081378
Synonyms: ALS24; amyotrophic lateral sclerosis 24
Parent terms: is a autosomal dominant disease; is a amyotrophic lateral sclerosis
